Human T-lymphotropic virus 2 p19-gag protein [2]
Homo sapiens, Enrichr library Virus-Host PPI P-HIPSTer 2020

Set type: human proteins that interact, or are predicted to interact, with a virus or viral protein
Resource: http://phipster.org/

Genes (13):
ATM BAG3 CUL1 CUL3 GRB2 PLS3 SRC STAT1 STAT3 TERF1 TERF2 UBC UBD
